Inborn Errors of Metabolism
Homo sapiens, Enrichr library DisGeNET

Set type: genes associated with a disease
Resource: https://www.disgenet.org

Genes (72):
ABCD4, ACAT1, ACY1, ADAMTSL2, ADSL, AGXT, AGXT2, ALPL, ASS1, CA2, CBS, CES1, CYP27A1, DHCR7, DHFR, DIO1, DMGDH, ECHS1, ETFDH, FDFT1, G6PD, GALE, GALK1, GALT, GCDH,
GK, GLA, GLB1, HAO1, HAO2, HEXB, HGD, HMBS, HPRT1, HSD17B6, ITPA, KIFBP, LDHB, LEPR, LOC102724560, MAT1A, MLYCD, MMAA, MMUT, MOCS2, MTHFD1, MTHFR, MUC1, MVK, MYO5B,
OTC, PAH, PLA2G4A, PLA2G7, PMM2, PPIG, PRL, SELENBP1, SERPINA1, SERPINA7, SLC25A13, SLC2A1, SLC37A4, SLC46A1, STS, SUOX, TNS1, TPI1, TXNRD1, TYMP, TYR, UROS
